# fatty acid elongation, monounsaturated fatty acid

Organism: Xenopus laevis
Source: Gene Ontology annotations
Aspect: biological process
Evidence codes: IEA electronic annotation

Elongation of a fatty acid chain into which one C-C double bond has been introduced.

Genes annotated directly: acts upstream of or within, IEA (6):
- elovl1.L (ELOVL fatty acid elongase 1 L homeolog)
- elovl1.S (ELOVL fatty acid elongase 1 S homeolog)
- elovl5.L (ELOVL fatty acid elongase 5 L homeolog)
- elovl5.S (ELOVL fatty acid elongase 5 S homeolog)
- elovl7.L (ELOVL fatty acid elongase 7 L homeolog)
- elovl7.S (ELOVL fatty acid elongase 7 S homeolog)

Identifier: GO:0034625
Parent terms: is a fatty acid elongation, unsaturated fatty acid
